bone
Homo sapiens, Enrichr library Tissue Protein Expression from ProteomicsDB

Set type: proteins with high abundance in a cell line or tissue by mass spectrometry
Resource: https://www.proteomicsdb.org/

Genes (301):
MMADHC, SPAG5, TMEM17, WBP4, FANCG, NR2F2, MAGEC1, FAM3A, BUB1B, ARHGEF40, SLC30A4, MLLT11, MZT2B, HYCC1, YAE1, C6orf89, FASTKD3, PTPRE, ORAI2, DBX2, KCNA10, MAD2L2, BCL2L12, PDE1C, SERINC1,
MYO9A, SHPRH, FANCE, CTIF, CIP2A, SPC25, MAGEA3, ZSCAN20, SLC25A29, GABRA6, EVI5L, NEK6, KCTD7, ZNF684, FAM32A, STEEP1, KREMEN2, TRAM2, FRMD6, RNF115, SACK1G, ALMS1P1, RNF11, GPAT2, FMNL3,
TMEM242, INTS12, MPV17L2, FAM241B, ARL4C, ZNF593, CNOT6, QPCTL, PDGFC, TAF2, ARMC2, XPO6, CDC26, MAGEB2, ARL5B, PEX13, SMYD4, LCOR, MIIP, TTI2, KRT81, DUSP10, OR10G6, TBC1D20, STARD3NL,
NCOA6, PHF21A, PNMA5, DHDDS, SLC30A3, BAP1, RELL1, AKAP8L, ATP6V0D2, ASB6, FANCI, SLC66A1, DNAJC15, CETN3, MAGEA8, LOXL3, METTL2A, DNAH1, NDC80, TIPE1, BACH2, ARID1B, SCD, CHCHD5, RRN3,
TNFRSF11A, MAGEA10, MAGEA12, GPAT3, MIGA2, SAYSD1, RAB5IF, KLHL21, METAP1D, IL17C, SQLE, KCNRG, MAGEB6, PEX5, VPS33A, FKRP, SYT13, AMOT, ASH1L, CT47A1, ZFP92, RIN1, OPTC, FAM180A, DNAJC16,
TELO2, COX18, ANKS1B, DAGLB, TYMS, EVX2, FANCF, PIRT, PRSS50, TCP11L1, ZFP82, YIF1B, SOST, TMEM35B, SLC39A1, SEC14L5, NUMBL, BATF, VTI1A, SEC14L1, SGTB, SH2D7, LAS1L, SAT1, TOR3A,
TTYH3, KBTBD8, RBM12B-AS1, CDCA3, DDX20, CRIM1, ANAPC2, NXT2, LY6G6F, TEX11, MRFAP1, EBI3, RNASE7, ANAPC11, ABHD4, MED21, ZBTB41, DEUP1, GPN3, MPL, FAT3, SNX29, ANAPC16, SGCZ, POLE4,
SMN1, CCBE1, TSPAN32, DMAC2, AP5S1, SIKE1, FADS3, ADCK1, PLAAT3, GEMIN6, HDAC4, DCUN1D4, LDOC1, TNFRSF1A, COQ8B, GRIA1, NEK1, PNMA1, GEMIN7, SNX14, STOML1, C14orf119, CHSY3, EXT2, ZWILCH,
CCDC73, JPH3, ATG10, NKIRAS1, MAGED1, PCDHB3, UTP6, ARMC6, BET1L, TMEM202, CTC1, CPA4, SLX9, RIC8B, SLC18A3, TGFB2, DCUN1D3, KRT33A, TMEM59, TRIM13, GEMIN4, IRAK1, PLEKHB2, TUBA3E, MYLK3,
CDKN1A, SPHK1, FGFR1OP2, MEA1, TMEM222, MOSPD1, MED31, XXYLT1, STK36, CHST14, CNOT8, EEPD1, VANGL1, PARPBP, PJA2, PANK3, PEX26, CAMLG, FAM241A, TMEM71, ANKRD54, TBC1D22B, RNF5, PTPRB, DCBLD2,
PHLDA2, USP28, DCLRE1A, IMMP2L, USH2A, SERF1A, HEATR6, ANKRD10, RHOBTB3, PEX16, TTI1, HUS1, TBCCD1, SLC49A4, ITPRIP, HAUS7, TTK, KIF4A, NCAPH2, NLRP5, CCDC167, ID3, TRIQK, TMEM223, FANCD2,
ATAD3B, FXYD6P3, MEAF6, NUF2, ANKFN1, PIP4P2, PXDC1, ILDR1, MMS22L, MAGEC2, EDEM2, PHTF2, DNAJC30, FASTKD1, VEZT, CDKAL1, USP46, FBXO30, UBXN8, SLC28A2, B3GALT6, KCNK13, FANCA, R3HCC1, PACSIN1,
PTCRA
